positive regulation of protein localization to centrosome (GO:1904781)
Mus musculus, miEAA, GO Annotations indirect mature

microRNAs (35):
mmu-miR-1192 mmu-miR-329-3p mmu-miR-181a-5p mmu-miR-16-5p mmu-miR-15b-5p mmu-miR-466m-3p mmu-miR-1907 mmu-miR-31-5p mmu-miR-30e-5p mmu-miR-29c-3p mmu-miR-466f-3p mmu-miR-495-3p mmu-miR-709 mmu-miR-15a-5p mmu-miR-322-5p mmu-miR-362-3p mmu-miR-129-5p mmu-miR-466o-3p mmu-miR-155-5p mmu-miR-29b-3p mmu-miR-301b-3p mmu-miR-96-5p mmu-miR-425-5p mmu-miR-669c-3p mmu-miR-669f-3p
mmu-miR-497a-5p mmu-miR-29a-3p mmu-miR-205-5p mmu-miR-466q mmu-miR-344-3p mmu-miR-143-5p mmu-miR-26a-5p mmu-miR-182-5p mmu-miR-195a-5p mmu-miR-467f
